Set: Carotid Artery Plaque
Species: Homo sapiens
Database: Enrichr library DisGeNET
Set type: genes associated with a disease
Resource: https://www.disgenet.org

Genes (25):
ISG20, APOE, F3, CRP, VEGFA, TLR4, PROCR, P2RY12, CX3CL1, NOS2, TAC1, STAT1, ITGB3, IL2RA, FOXP2, PTGS2, ITGA5, FOXP3, CX3CR1, ITGAV, ADIPOQ, APP, LPL, CCL2, CCR2
